# Acute infantile liver failure-cerebellar ataxia-peripheral sensory motor neuropathy syndrome

Organism: Homo sapiens
Source: Orphanet rare diseases and associated genes

A rare autosomal recessive axonal hereditary motor and sensory neuropathy characterized by infantile onset of recurrent episodes of acute liver failure (resulting in chronic liver fibrosis and hepatosplenomegaly), delayed motor development, cerebellar dysfunction presenting as gait disturbances and intention tremor, neurogenic stuttering, and motor and sensory neuropathy with muscle weakness especially in the lower legs, and numbness. Mild intellectual disability was reported in some patients. MRI of the brain shows non-progressive atrophy of the cerebellar vermis and thinning of the optic nerve.

Associated genes (1):
- SCYL1 (SCY1 like pseudokinase 1): disease-causing germline mutation(s), PMID:26581903

Identifier: ORPHA:466794
Parent terms: is a Autosomal recessive axonal hereditary motor and sensory neuropathy; is a Autosomal recessive syndromic cerebellar ataxia; is a Rare syndromic intellectual disability without multiple congenital anomalies/dysmorphic syndrome; is a Genetic parenchymatous liver disease; is a Rare parenchymal liver disease
